Relations of Homo sapiens NSUN2 in MSigDB transcription factor motif sets, through Pathway Commons

NSUN2 has its expression controlled by ELK1; MAX; MYC.